Organism: Homo sapiens
Source: Harmonizome dataset MW Enzyme Metabolite Associations
Set type: metabolite
Association: protein-metabolite associations from low-throughput or high-throughput metabolomics studies
Measurement: association by data aggregation

Genes (15):
- AKR1C4 (aldo-keto reductase family 1 member C4)
- UGT1A10 (UDP glucuronosyltransferase family 1 member A10)
- UGT1A4 (UDP glucuronosyltransferase family 1 member A4)
- UGT1A6 (UDP glucuronosyltransferase family 1 member A6)
- UGT1A7 (UDP glucuronosyltransferase family 1 member A7)
- UGT1A8 (UDP glucuronosyltransferase family 1 member A8)
- UGT1A9 (UDP glucuronosyltransferase family 1 member A9)
- UGT2A1 (UDP glucuronosyltransferase family 2 member A1 complex locus)
- UGT2A2 (UDP glucuronosyltransferase family 2 member A2)
- UGT2B10 (UDP glucuronosyltransferase family 2 member B10)
- UGT2B15 (UDP glucuronosyltransferase family 2 member B15)
- UGT2B17 (UDP glucuronosyltransferase family 2 member B17)
- UGT2B28 (UDP glucuronosyltransferase family 2 member B28)
- UGT2B4 (UDP glucuronosyltransferase family 2 member B4)
- UGT2B7 (UDP glucuronosyltransferase family 2 member B7)

Gene list: Etiocholanolone
Link: https://www.kegg.jp/entry/C04373
